Glycosylphosphatidylinositol (GPI)-anchor biosynthesis
Saccharomyces cerevisiae, YeastEnrichr library KEGG 2019

Set type: genes taking part in a curated pathway

Genes (23):
- BST1 (Bst1p)
- ERI1 (Eri1p)
- GAA1 (GPI-anchor transamidase subunit GAA1)
- GAB1 (GPI-anchor transamidase subunit GAB1)
- GPI1 (phosphatidylinositol N-acetylglucosaminyltransferase)
- GPI10 (putative glycosylphosphatidylinositol-alpha 1,2 mannosyltransferase)
- GPI11 (mannose-ethanolamine phosphotransferase GPI11)
- GPI12 (N-acetylglucosaminylphosphatidylinositol deacetylase)
- GPI13 (mannose-ethanolamine phosphotransferase GPI13)
- GPI14 (glycosylphosphatidylinositol-alpha 1,4 mannosyltransferase I)
- GPI15 (phosphatidylinositol N-acetylglucosaminyltransferase GPI15)
- GPI16 (GPI-anchor transamidase subunit GPI16)
- GPI17 (GPI-anchor transamidase GPI17)
- GPI18 (GPI-anchor transamidase GPI18)
- GPI19 (phosphatidylinositol N-acetylglucosaminyltransferase GPI19)
- GPI2 (phosphatidylinositol N-acetylglucosaminyltransferase)
- GPI8 (GPI-anchor transamidase)
- GWT1 (glucosaminyl-phosphotidylinositol O-acyltransferase)
- LAS21 (mannose-ethanolamine phosphotransferase LAS21)
- MCD4 (mannose-ethanolamine phosphotransferase MCD4)
- PBN1 (Pbn1p)
- SMP3 (glycosylphosphatidylinositol-alpha 1,2 mannosyltransferase)
- SPT14 (phosphatidylinositol N-acetylglucosaminyltransferase SPT14)
